# StemCell_Huang08_60genes_NSCs

Organism: Homo sapiens
Source: GeneSigDB
Tissue: Stem Cell
Study organism: Human
Platform: affy_U133Plus2
Source paper: PMID 18308945, Table31

Table 3. Top 60 genes in neural stem cells (NSCs); known neuronal precursor markers (such as PTN and FOXG1) were present

Genes (56):
- ZIC1 (Zic family zinc finger 1)
- GAS1 (growth arrest specific 1)
- FAT3 (FAT atypical cadherin 3)
- SEMA6D (semaphorin 6D)
- COLGALT2 (collagen beta(1-O)galactosyltransferase 2)
- ETV1 (ETS variant transcription factor 1)
- GRIA2 (glutamate ionotropic receptor AMPA type subunit 2)
- ARX (aristaless related homeobox)
- CTC-547D20.1
- LRRC3B (leucine rich repeat containing 3B)
- CTNND2 (catenin delta 2)
- GAD1 (glutamate decarboxylase 1)
- GPM6B (glycoprotein M6B)
- EDNRB (endothelin receptor type B)
- C3orf70 (chromosome 3 open reading frame 70)
- PTPRZ1 (protein tyrosine phosphatase receptor type Z1)
- SLC1A2 (solute carrier family 1 member 2)
- PTN (pleiotrophin)
- TNC (tenascin C)
- SLC10A4 (solute carrier family 10 member 4)
- SALL1 (spalt like transcription factor 1)
- ITGB8 (integrin subunit beta 8)
- SP8 (Sp8 transcription factor)
- MEGF10 (multiple EGF like domains 10)
- HS6ST2 (heparan sulfate 6-O-sulfotransferase 2)
- AMER2 (APC membrane recruitment protein 2)
- ADAMTS3 (ADAM metallopeptidase with thrombospondin type 1 motif 3)
- ASCL1 (achaete-scute family bHLH transcription factor 1)
- LRRN1 (leucine rich repeat neuronal 1)
- RP11-85O21.5
- SOX9 (SRY-box transcription factor 9)
- GPM6A (glycoprotein M6A)
- CPE (carboxypeptidase E)
- DCLK1 (doublecortin like kinase 1)
- PAX6 (paired box 6)
- AQP4 (aquaporin 4)
- FABP7 (fatty acid binding protein 7)
- ANK2 (ankyrin 2)
- NRXN1 (neurexin 1)
- GAP43 (growth associated protein 43)
- TUBB2B (tubulin beta 2B class IIb)
- MAP2 (microtubule associated protein 2)
- MIR9-1HG (MIR9-1 host gene)
- RFX4 (regulatory factor X4)
- ST6GALNAC5 (ST6 N-acetylgalactosaminide alpha-2,6-sialyltransferase 5)
- DNER (delta/notch like EGF repeat containing)
- SPARCL1 (SPARC like 1)
- ATP1A2 (ATPase Na+/K+ transporting subunit alpha 2)
- SOX11 (SRY-box transcription factor 11)
- NCAN (neurocan)
- CSPG5 (chondroitin sulfate proteoglycan 5)
- FOXG1 (forkhead box G1)
- DCX (doublecortin)
- FAM107A (family with sequence similarity 107 member A)
- SOX2 (SRY-box transcription factor 2)
- SLC1A3 (solute carrier family 1 member 3)
